Organism: Danio rerio
Source: ZFIN single-gene phenotypes, by affected structure or process
Aspect: biological process

Genes whose perturbation gives this phenotype (2):
- coil (coilin p80): (decreased occurrence) WT + MO1-coil ZDB-PUB-100408-9
- rpl22l1 (ribosomal protein L22-like 1): (process quality) WT + MO2-rpl22l1 ZDB-PUB-171204-53

Phenotype: mRNA cis splicing, via spliceosome
The joining together, after removal of an intervening sequence composed of one or more introns, of two segments of the same RNA molecule via spliceosomal catalysis to produce an mRNA composed only of exon sequences that all came from the same primary transcript.
Identifier: GO:0045292
Synonyms: nuclear mRNA cis splicing, via spliceosome
Parent terms: is a mRNA splicing, via spliceosome
